Organism: Mus musculus
Source: Enrichr library MGI Mammalian Phenotype 2017
Set type: genes associated with a phenotype

Genes (15):
- Bcl2 (B cell leukemia/lymphoma 2)
- Bmp7 (bone morphogenetic protein 7)
- Bmper (BMP-binding endothelial regulator)
- Cdh6 (cadherin 6)
- Dlg1 (discs large MAGUK scaffold protein 1)
- Fgf7 (fibroblast growth factor 7)
- Fgfr2 (fibroblast growth factor receptor 2)
- Gdf11 (growth differentiation factor 11)
- Gdnf (glial cell line derived neurotrophic factor)
- Gne (glucosamine (UDP-N-acetyl)-2-epimerase/N-acetylmannosamine kinase)
- Ilk (integrin linked kinase)
- Pax2 (paired box 2)
- Pbx1 (pre B cell leukemia homeobox 1)
- Ptgs2 (prostaglandin-endoperoxide synthase 2)
- Trps1 (transcriptional repressor GATA binding 1)

Set: MP:0011290 decreased nephron number
